# Adenocarcinoma of colon

Organism: Homo sapiens
Source: DisGeNET, all sources
Class: Neoplastic Process

Score 0.3 or more (3):
- RAD54L (RAD54 like)
- APC (APC regulator of Wnt signaling pathway)
- PPP2R1B (protein phosphatase 2 scaffold subunit Abeta)

Score 0.1 to 0.3 (15):
- CTNNB1 (catenin beta 1)
- HMGB1 (high mobility group box 1)
- MGMT (O-6-methylguanine-DNA methyltransferase)
- VEGFC (vascular endothelial growth factor C)
- MSH6 (mutS homolog 6)
- BMPR1A (bone morphogenetic protein receptor type 1A)
- CEACAM5 (CEA cell adhesion molecule 5)
- KRAS (KRas proto-oncogene, GTPase)
- MUTYH (mutY DNA glycosylase)
- ABCB1 (ATP binding cassette subfamily B member 1)
- POLD1 (DNA polymerase delta 1, catalytic subunit)
- POLE (DNA polymerase epsilon, catalytic subunit)
- TP53 (tumor protein p53)
- GREM1 (gremlin 1, DAN family BMP antagonist)
- FBXO11 (F-box protein 11)

Score below 0.1, mostly text-mined (388):
BRAF, CD44, TBC1D9, DDX53, BCL2, EGFR, TGFB1, MIR21, JAG1, MSH2, PIK3CA, KLK6, PTGS2, TNF, TNFSF10, ACTB, BCS1L, CDKN1A, SMAD4, MYC, MAPK1, TYMS, VEGFA, ZNF469, AGER,
AKT1, CAV1, CD58, CDX1, CDX2, DLD, DNMT3B, EPHB2, ERBB2, ACSL4, FN1, FUT4, GSN, GUCA2A, HIF1A, IFNG, IGF2, IL2, CXCL8, IL10, MLH1, MMP7, PIK3CB, PIK3CD, PIK3CG,
PTPRD, MOK, S100A4, ZEB1, TGFBR1, LGR5, NR1I2, OLFM4, CD274, SLC12A9, MIR141, MNX1-AS1, NAT1, ACTG1, PLIN2, ADM, ADRA1A, ADRA2B, AEBP1, NR0B1, ALB, ALCAM, AKR1B1, ANG, ANGPT1,
ANPEP, ANXA2, BIRC3, APOA1, ARSA, BBS2, BMP4, BRS3, BSG, CALB2, CALM1, CALM2, CALM3, CASP3, CCK, KRIT1, CCNA2, CCNC, CDC42, CDH1, CDH3, CETN1, CEACAM7, CKMT1B, CNR2,
COL2A1, COL8A1, COL11A1, MAP3K8, CLDN7, CRP, CSE1L, CSF2, CSF3, CTSB, CYP1A1, CYP3A4, DDB2, TIMM8A, DPP4, DPYD, E2F1, EDNRA, EEF1A1, EGF, EIF4E, ELAVL2, EPO, F2, F2R,
FAAH, FBLN1, FECH, FGFR1, FHIT, FKBP4, FKBP5, FOXO1, FLNA, FOS, FOSB, FXN, FUT2, FUT3, FUT5, FUT6, FUT7, GH1, GOT2, GPR42, CXCL3, GRP, GRPR, CFHR1, HLA-DQA1,
HOXB9, HRAS, HSPD1, IFI27, IFNA1, IFNA13, IGF1, IGFBP7, IL15, IL17A, ITGA2, JUN, JUNB, JUND, KISS1, KLK1, LAMB1, RPSA, LDHA, LGALS3, LGALS4, LUM, EPCAM, SMAD7, MAS1,
MCL1, MDM4, NR3C2, MMP2, MMP3, MMP9, MMP11, MPST, MRC1, ABCC1, MSH3, MSI1, MUC1, MUC2, MUC5AC, MUC6, NUCLEOLIN, NELL1, NME1, NONO, NOTCH1, NRAS, NTSR1, PAEP, SERPINE1,
PAK1, PCNA, PLA2G1B, PLA2G2A, PLAU, PLAUR, PLD2, PLK1, PML, PMS2, PPA1, PPARA, PPARG, MAPK3, MAPK8, MAP2K6, PYY, PSMD9, PTHLH, PTK6, PTPN13, PVR, PXN, RAC1, RELA,
ROS1, S100B, SDC2, CXCL12, SELE, MAP2K4, SI, ST6GAL1, SLC2A1, SLC2A5, SLC5A1, SMARCB1, FSCN1, SOAT1, SOD1, SPN, SREBF1, SRF, SSTR2, SSTR4, ST14, STAT6, SULT1E1, TAF1, TAF4B,
TFAM, TGFA, TGM2, TM7SF2, TMSB4X, TNNT1, TPT1, TULP3, TWIST1, UBE2V1, UQCRFS1, VDR, EZR, WNT2, XPNPEP2, XRCC4, YWHAZ, FGF23, MFAP5, MLRL, ESS2, AXIN2, BAP1, PLA2G10, CUL4B,
STC2, RIPK1, NRP1, CFLAR, PROM1, SPHK1, CLDN1, SLC16A4, SLC16A3, AIFM1, LPAR2, DCLK1, ZFYVE9, NFE2L3, KLK4, SETDB1, SLC9A6, ZNRD2, CXCR6, DCTN6, FUT9, SEPTIN9, HSPH1, HPSE, USP19,
RALBP1, KCNQ1OT1, COPS5, CNMD, WIF1, GALNT6, ACKR5, RALY, PLCB1, SATB2, SIRT1, PRDX5, WWTR1, KLK13, SENP3, GLS2, PDCD4, SGSM3, SEC61A1, RRM2B, NOX4, FOXP3, TMED7, GAL, ZDHHC9,
SDF4, DCTN4, LEF1, HSPA14, CSAD, NAT8B, HSD17B7, UGT1A1, TRPM7, CYP2W1, YY1AP1, ZNF692, ACKR3, NDRG2, ACE2, LGR6, RNF123, JMJD4, DHRS11, CAMKMT, CDK5RAP3, YPEL3, MCM8, PPP1R9B, POFUT3,
PNPT1, TGIF2LX, CRB3, B3GNT7, LAYN, SIK1, PLB1, POFUT4, ZEB1-AS1, PGP, LINC00491, HSD17B13, MACC1, TICAM2, PEDS1, PEDS1-UBE2V1, MIR145, MIR150, MIR191, MIR192, MIR204, MIR205, MIR223, MIR196B, MIR424,
CKMT1A, MIR627, MUC5B, MIR920, CD24, TMED7-TICAM2, CCAT1, MIR4709, FOXD3-AS1, ELFN1-AS1, SIK1B, CCEPR, H3P23

UMLS: C0338106
